Organism: Homo sapiens
Source: Enrichr library Orphanet Augmented 2021
Set type: genes associated with a disease
Resource: http://www.orphadata.org/

Genes (101):
SACK1F A2ML1 CCDC144A FSIP2 DYNAP APELA FGD6 PNPLA5 TERF1 INTU CCDC122 NPAP1 POU2F1 FBXO15 WDPCP PRDM14 NPIPB4 CALB1 CHST6 ZC3H11D MCF2L2 C13orf42 ASTN2 AC079753 B3GALT5
FRK TPTEP1 FCRL5 NANOG CDKL5 TSSC2 L1TD1 SLC44A3-AS1 MIPOL1 ATP9B CNMD SPECC1 PLPP2 SLC1A6 PRRC2C GABRP ECEL1P1 SHISA9 CYB5R5 C2CD3 SCGB3A2 ZNF814 KCNV1 KIAA1328 WTIP
ATXN3 FOXL2NB ZFP42 ZSCAN10 INO80C METTL21A BRWD3 CCDC169 NFAT5 TPH2 AKR1B15 STK33 KLF8 HNRNPA1P54 MACC1 CRIPTO CHP2 TRIML2 LRRK1 ZNF519 NOS1 CACNA1A OSBPL10 ADAMTS16 NPIPB5
VRTN LIN28A ABHD12B POU5F1 MAB21L3 LRAT GLB1L3 DPPA4 MUC4 ACOT11 NANOGP8 TBC1D8B SH2D3A KCNC4 CFAP69 CCDC172 NOPCHAP1 PEAK1 ADAM32 HHLA1 RPAP2 GOLGA2P5 B3GNT7 ADCY2 GSTO2
FGF4

Set: Osteosclerotic metaphyseal dysplasia ORPHA:500548
